absent paraxial mesoderm
Mus musculus (genes given as human orthologs), Harmonizome dataset MPO Gene-Phenotype Associations

absence or loss of the mesoderm normally found at either side of the midline embryonic notochord that, on segmentation, forms the paired somites. (Mammalian Phenotype Ontology, MP_0012184)

Link: http://www.informatics.jax.org/searches/Phat.cgi?id=MP:0012184
Set type: phenotype
Association: gene-phenotype associations from phenotyping studies of knockout mice
Measurement: association by various assays depending on phenotype

Genes (7):
DDX11, DRAP1, LRP6, MECOM, MESP1, MESP2, MSGN1
